Organism: Caenorhabditis elegans
Source: WormEnrichr library Coexpression Predicted GO Biological Process 2018
Set type: genes predicted for the term from their co-expression with genes already linked to it

Genes (200):
dnc-1, ccar-1, swsn-1, par-3, scc-3, soap-1, smgl-2, sup-17, atm-1, T24G10.2, sftb-1, mrck-1, lin-13, dpy-27, coh-1, npp-21, tba-1, emb-5, unc-71, snrp-200, pole-1, lam-1, hcp-2, xnp-1, him-1,
syf-3, bmk-1, apc-1, lex-1, acin-1, ulp-2, dna-2, let-526, ssl-1, math-33, ccr-4, wnk-1, isw-1, apc-17, ama-1, zen-4, cya-1, npp-8, set-26, prp-8, alg-2, lin-15B, ced-9, mcm-10, nmy-2,
tam-1, apr-1, aspm-1, nono-1, kin-4, nurf-1, cht-1, wve-1, pig-1, vab-1, nfi-1, knl-1, let-765, uba-2, dsh-2, smc-4, ubq-1, rha-1, dpy-28, cbp-1, hel-1, ergo-1, rga-4, ndc-80, hcf-1,
ubr-5, trr-1, sut-2, let-711, mes-4, npp-7, cpsf-1, unc-40, lin-38, sam-10, cmtr-1, gei-4, sdc-1, ctr-9, tba-2, lat-1, cdh-4, pola-1, cdc-25.2, pbrm-1, npp-10, scc-1, bet-1, kle-2, mel-28,
imb-3, teg-4, evl-14, egl-27, luc-7L3, hmp-1, sin-3, hcp-6, dpy-22, gon-4, gld-4, tlk-1, mep-1, rsa-2, pqe-1, lin-36, dpy-26, mog-1, sur-2, spdl-1, taf-6.2, let-418, capg-1, mcm-7, sftb-2,
rod-1, zyg-9, srrt-1, lem-4, src-1, hecd-1, ddx-17, dog-1, mtm-3, skp-1, top-2, npp-3, spat-3, let-363, let-502, pop-1, ten-1, lin-35, scc-2, sfa-1, phf-10, cyn-16, taf-2, prp-6, gsp-2,
stip-1, rgr-1, smk-1, rbr-2, spt-16, set-2, pfs-2, ain-2, spr-5, mcd-1, dcr-1, taf-1, ani-1, top-1, hcp-4, fcd-2, hat-1, epg-2, zyg-12, jmjd-2, hrpa-1, mel-11, tim-1, par-4, eel-1,
cyk-4, sdc-3, chd-3, npp-6, vbh-1, cam-1, csk-1, ifet-1, xpo-1, mcm-4, hsr-9, cdl-1, prp-3, gcn-2, arid-1, efl-1, spt-5, set-16, hmr-1, cnt-2, hcp-1, npp-14, icp-1, thoc-2, athp-2

Gene set: regulation of mRNA metabolic process (GO:1903311)
